Organism: Homo sapiens
Source: Harmonizome dataset NURSA Protein Complexes
Set type: protein complex
Association: protein-protein complex associations by identification of protein in complex recovered using IP-MS
Measurement: protein complex by immuno-precipitation followed by mass spectrometry

Genes (303):
DDX50, GOLGA3, RPLP1, RRBP1, SMC3, DDX17, HSPA5, RPL5, GFPT1, SRSF4, RANGAP1, TOP2A, HNRNPK, EWSR1, EPRS1, PAICS, SND1, RAVER1, TUBB, RFC3, MYO5A, TOP1, RPS14, LDHB, RFC4,
RRP1B, RPL8, DCD, SFPQ, KARS1, RPLP2, VDAC2, BAG6, LSM2, HDLBP, CCT5, MARS1, PGAM5, ALDOA, HNRNPR, INTS1, ZNF827, SPTBN1, S100A9, LMNB2, PDCD11, NOL6, HNRNPM, HSPA1L, LDLR,
SNRNP200, TUBA1B, SNRPD3, ACTC1, PRPF40A, UBQLN1, PSPC1, NONO, PTBP1, HSPA1A, U2AF2, ACTN4, RPLP0, RPS2, ANXA2, ZNRD2, RBM26, DHX9, ASPH, EHD4, NAT10, ACTG1, ALAS1, ATP6V0D1, PRPF8,
H1-1, GAPDH, HNRNPA1, FLNA, MAGED2, PCBP1, ANKRD62, MED12, FOXP4, TOP2B, RNF126, NPM1, DLAT, SMC1A, HSP90AB1, PTMA, RPS8, LMNA, TRIM21, H2BC10, RPS3A, TKT, SEPTIN2, H4C16, RBMXL1,
ARHGEF2, AIMP2, SET, MYH9, PNO1, YWHAE, LDHA, CYC1, PHB2, H2AC8, TRIM28, PHB1, HSPD1, LRRC59, ATM, RPS3, DHX15, HNRNPC, HSP90B1, POLR1A, DDX3X, NFATC2IP, NT5C2, RFC1, ITIH2,
SYNCRIP, SMARCA5, MTDH, GTF2I, EPPK1, C3, HRG, ACTB, KIF23, RIF1, HSP90AA1, SRP14, LAP3, VCP, SEPTIN9, PRRC2A, WRNIP1, RPL7A, PPP1CC, CAD, EEF1A2, PRDX2, HSPB1, HUWE1, NUP210,
ILF3, H1-3, XRCC6, DBIL5P, CCAR2, NUMA1, MYO1C, ZGPAT, TARDBP, UBB, WDR36, SP1, HNRNPU, PFN1, HNRNPH3, ITIH3, HNRNPA2B1, RPL21, HSPA1B, HSPA9, FASN, MON2, KHDRBS1, S100A8, DDX5,
WDR5, RPL13, ANKRD36B, RRN3, NOP58, HNRNPD, DYNC1H1, FBL, DSP, UBL4A, ATAD3B, ANLN, RPS16, NOP56, IQCE, PARP1, MATR3, SLC25A4, ADGRF2P, C9orf78, TUBA4A, NOLC1, RPS27A, DECR1, HADHA,
ELAVL1, SPTAN1, UBA1, SRRM2, PEBP1, MYO1B, DDX21, NOP2, SAFB, MAD1L1, MYBBP1A, SOD1, DDX3Y, PSMC6, PKP3, SNRPE, TUBA3E, SUGP2, TUBB6, RPL11, CKAP4, HSPA4, GET4, UBR4, NT5DC2,
RXRB, IMMT, RPRD2, RARS1, HNRNPA3, RANBP2, EIF2S1, EEF1A1, TCOF1, SLC25A6, U2AF1, NUP205, DIDO1, TXN, HNRNPUL2, TUBB4B, C4B, PPP1R13L, DDX52, SF3B1, IARS1, IQGAP1, CLASP1, RBM39, SEC16A,
TPX2, VIM, CSTA, EEF1D, C4A, CCT3, CCT6A, HSPA8, CPT1A, UBL3, ACTA1, RBM25, LARS1, SF3B3, RPL10, EMD, AHNAK, MKI67, RPS6, SGTA, CNOT1, PRKDC, TUBA1C, SMARCA4, HNRNPAB,
MAP4, RACGAP1, LMNB1, RRM2, SRSF1, DSG1, CTTN, RPL6, FUS, TMPO, KPNB1, NUCLEOLIN, HSPA6, NME2, CCT8, DBN1, FIP1L1, EIF5B, CPS1, PCBP2, FTH1, TPR, GOLGB1, EFTUD2, ARHGEF17,
COPZ1, SLC25A3, PKM

Gene set: ab70171 (BAT3)
